Organism: Gallus gallus
Source: Gene Ontology annotations
Aspect: biological process
Evidence codes: IEA electronic annotation

Genes annotated directly (1):
- CER1 (cerberus 1, DAN family BMP antagonist): involved in, IEA

GO term: negative regulation of mesoderm development
Any process that stops, prevents or reduces the frequency, rate or extent of mesoderm development.
Identifier: GO:2000381
Parent terms: is a negative regulation of developmental process; is a regulation of mesoderm development
Regulates: negatively regulates mesoderm development
